ZNF35 (zinc finger protein 35)
Homo sapiens, ChEA3 tissue library, liver

Content: genes co-expressed with the factor in samples of this tissue

Co-expressed genes (300):
ZNF221, AP3B1, HSPA4, MICAL2, ZNF197, COP1, SMG8, RP11-762I7.5, WDR47, HACE1, CTD-2369P2.10, ZNF2, ZNF45, ZNF143, MLH1, INTS9, ARPC4-TTLL3, IFT56, EXOC2, VPS50, FANCM, DHX40P1, CSDE1, LEMD3, FERRY3,
ZFP30, FOCAD, SMARCA5, RNGTT, ZNF426, USP45, ZFP69, NAA15, SLC39A10, TDRD3, SOCS4, FUBP1, NKAPD1, RBBP5, FAR1, MISO1, AREL1, CCDC138, EIF1P7, CCDC112, NSMAF, ZFP69B, DNAJC13, POLR2B, OTUD6B,
ZNF416, CDC73, SLC9A5, ZNF622, NSF, ACTR1A, RBM12, VCP, SPA17, NUP133, BBS7, EIF4G2, SNAPC3, KIAA0586, NUP107, MFN1, MAP3K4, AP4E1, RPL22L1, CPSF2, ZBTB49, ATR, TSLIG2, CHD8, ZNF551,
BBS9, DDX52, UTP15, RIOK2, BTBD7, INMT-MINDY4, BCLAF1, ZNF518B, PBRM1, COPS2, SPAST, PAFAH1B2, TOE1, HEATR1, INTS8, IPPK, SBNO1, NUP205, ANKRD27, GOLGA5, DDX24, CEP83, UBR1, KLHL18, C9orf43,
SLC25A12, CHURC1-FNTB, CDV3, DDX20, MED23, RBAK-RBAKDN, ZNF430, GDF11, ZNF852, PPP1R12A, NUDT4B, NUDT4P2, ZSCAN23, URB2, ATP7A, RP11-382A20.3, CSTF2, ZNF597, SH2D6, FANCD2, TAF2, SPTLC2, MEIS3P1, TGS1, KCTD5,
RBM34, HNRNPC, DDHD2, RAD51C, WDR36, ALKBH8, MYNN, CDK8, TUBGCP5, AC008074.1, STAG1, XPOT, RTL6, ASCC3, METTL9, ZZZ3, RNF25, DNM1L, ZDHHC2, ATP6V0A2, YARS1, MRPS22, CEP152, CTC-260E6.2, SKIC3,
RECQL, AP001506.1, CAND1, TBX20, EXOC5, UBE2Q2P4Y, UBE2Q2P5Y, MAP9, RAB3GAP2, AC002985.3, CAMSAP1, ZNF570, C5orf22, MSANTD4, HBS1L, ZNF567, NAA25, RP11-14J7.1, OR10R3P, ZSCAN12, PHTF1, ZFP91-CNTF, SPRTN, SPICE1, RALGAPB,
TP53BP1, SASS6, PDE6B, UBE3C, AURKC, ZNF223, RRP36, ZNF286A, SMARCAD1, TM9SF3, ZNF100, SPART, CPSF6, THRAP3, KBTBD8, IGLVIV-53, SEMA3D, KDM5B, GNPTAB, RP11-983C2.1, ZNF730, RP4-800O15.3, TDP1, H2ACP1, G2E3,
GSTCD, FIP1L1, REST, B3GLCT, MTA2, RP11-286B5.1, B3GALNT1, CFAP263, MATR3, RP11-427G18.1, RP11-1360M22.10, RP11-366N18.5, RP11-417D4.1, PACRGL, AF254982.2, RP11-12D5.6, RP11-683L23.6, COPB2, RP13-483F6.2, SCAF8, TRMT61B, ATP2B1, GOSR2, RP11-321E2.11, CCNJ,
HDDC2, RP11-554L12.3, CATSPER3, RP11-356K22.1, COG2, RP11-578F21.13, DIS3, SUMO2P2, AC004866.3, EYA3, MARS1, MYO9A, ABCF2, AC096649.1, RP11-200A13.3, DDX10, RNF6, STIL, MTF2, ZFYVE26, ZNF14, DEFB130A, MTCO3P46, RP11-1236K1.1, TSSK4,
AQR, RASA1, RP11-464I4.1, RP5-1014O16.10, ZNF519P2, TSPYL3, RP11-17M15.4, RP11-483E23.5, ZNF85, RP11-481A20.8, RP11-42I10.3, RP11-521F1.1, VN1R36P, PYY3, RP11-378N18.1, RP5-1077B9.5, AC009969.1, MED13P1, RP11-521D12.4, FSD1L, HSPA13, OSBPL8, ABC9-43961700F1.1, AC004866.1, AC005042.1,
AC006133.3, AC006499.9, AC007322.5, AC008622.1, AC008641.1, AC009121.1, LINC03052, AC010086.5, AC010154.2, AC010518.3, AC011380.1, AC012363.1, AC015818.6, AC016734.1, AC018902.1, AC022210.1, AC023274.4, AC026449.1, AC027124.3, AC055866.1, AC063956.1, AC063956.2, AC069157.1, AC069499.1, AC073130.2
